Gene set: dynein
Species: Homo sapiens
Database: Harmonizome dataset GeneRIF Biological Term Annotations
Description: Catalysis of movement along a microtubule, coupled to the hydrolysis of a nucleoside triphosphate (usually ATP). (Gene Ontology, GO_0003777)
Set type: biological term
Association: gene-biological term associations from literature-supported statements describing functions of genes
Measurement: association by literature curation

Genes (99):
PAFAH1B2, MYO5A, GPSM2, AMBRA1, CLTC, TRIM5, DLG1, NF1, MYRIP, DYNC1H1, EIF3K, CLIP1, MAPRE3, RAB8A, DNAL4, SNAPIN, ODAD3, PIM1, APP, DAW1, DNAI1, DYNLRB1, DYNLT2, AKAP9, FKBP4,
MAPT, VDAC1, TP53, KCNA5, CDK1, DYNC1LI1, MYOM2, KIF5B, CCDC40, DYNLT1, DCDC1, NDE1, RILP, PDE4B, CALU, DYNC1I1, DYNC1LI2, NCOA3, DNAH1, NDEL1, NUMA1, KIF1A, GNAI3, KIFC3, DNAAF4,
CLCN2, DCTN1, DNAI2, DYSF, SNCA, NUDCD3, PLK1, BUB3, KIF16B, CASQ1, BICD2, CENPF, NR3C1, DNAH12, DKK3, NCAM1, SOD1, INTS13, GSK3B, DNAH11, RAB27B, DNAAF3, DNAAF1, RASGRP3, PAFAH1B1,
SLC19A1, DNAAF2, GOLGA3, RAB7A, ODAD1, DNAH5, DYNLL1, PAFAH1B3, DNAAF11, DNALI1, ODAD2, ZW10, KIF11, DYNC1I2, CCDC39, DNAAF19, FKBP5, DNAL1, SNX4, CENPE, DISC1, BICD1, DPYSL2, SPDL1
